StemCell_Amundson08_30genes
Homo sapiens, GeneSigDB

Table 2. Summary of radiation-responsive genes in survival (SF2  SF8  and D0)or lymphoblast (Ly)signatures

Tissue: Stem Cell
Study organism: Human
Platform: Custom cDNA Array
Source paper: PMID 18199535, Table21

Genes (29):
ATF3 BUB1 CCNB1 CCNB2 CD37 CD48 CDK1 COX7B CTSD DDB2 EDNRA HSP90B1 IL2RG KIF23 LCP2 MDM2 PHLDA3 PLK1 PLK2 PTPN7 PTPRC RNMT SDC2 SLA TNFRSF10B
TOM1L1 TRIM22 XPC ZNF22
